# ZCCHC4

Organism: Homo sapiens
Source: miEAA, miRTarBase mature

microRNAs (33):
hsa-miR-650, hsa-miR-3612, hsa-miR-4257, hsa-miR-6086, hsa-miR-510-5p, hsa-miR-1827, hsa-miR-4695-5p, hsa-miR-3910, hsa-miR-377-5p, hsa-miR-6516-5p, hsa-miR-219b-3p, hsa-miR-558, hsa-miR-455-3p, hsa-miR-655-5p, hsa-miR-1910-3p, hsa-miR-506-3p, hsa-miR-4722-5p, hsa-miR-7160-5p, hsa-miR-4768-3p, hsa-miR-6511a-5p, hsa-miR-1227-3p, hsa-miR-3664-3p, hsa-miR-4487, hsa-miR-7162-3p, hsa-miR-550b-2-5p,
hsa-miR-2467-3p, hsa-miR-3160-3p, hsa-miR-302f, hsa-miR-124-3p, hsa-miR-6499-3p, hsa-miR-3975, hsa-miR-1247-3p, hsa-miR-544b
